Structure: genital tubercle of male
Species: Mus musculus
Database: Alliance of Genome Resources curated wild-type expression
Description: The genital tubercle of male (GT) (syn: penis anlage) is a medial swelling seen at the level of the hind limb buds, adjacent to the cloaca and posterior/caudal to the urogenital sinus (UGS). The genital tubercle is separated into male and female, therefore you must know the sex of the embryo. At TS:20, the genital tubercle of male is comprised of genital tubercle mesenchyme of male, urethral plate epithelium of male, skin of genital tubercle of male, the urogenital membrane of male, and developing vasculature of male genital tubercle. The urethral plate epithelium and skin together, where they are in direct contact, are known as the urogenital membrane. After TS:20, the genital tubercle becomes further subdivided. At TS:21 the genital tubercle of male is subdivided into distal genital tubercle of male (TS:21-TS:22) (syn: early glans of male), proximal genital tubercle of male (TS:21-TS:22) and preputial swelling of male. Also contains phallic urethra of male and nerve of male genital tubercle (from TS:22). From TS:23, it is subdivided into glans of male genital tubercle (located distally) and preputial swelling of male (located proximally and becoming prepuce of male at TS:24). Will become the penis at TS:25.
Identifier: EMAPA:17969
Parent terms: is a genital tubercle; is a male associated reproductive structure; part of male reproductive system; part of male external genitalia
Child terms with annotated genes: phallic urethra of male (108); urethral fold of male (14); prepuce of male (31); genital tubercle mesenchyme of male (65); genital tubercle skin of male (5); distal genital tubercle of male (37); preputial swelling of male (65); glans of male genital tubercle (150); epithelium of phallic urethra of male (97); proximal genital tubercle of male (24); urethral plate epithelium of male (65); developing vasculature of male genital tubercle (7)
Aspect: anatomical structure

Genes expressed here (143):
- 4933438K21Rik (RIKEN cDNA 4933438K21 gene): (TS21, RNA in situ)
- Actb (actin, beta): (TS21, RT-PCR) PMID:40072077; (TS20, RT-PCR) PMID:40072077
- Aire (autoimmune regulator): (TS20, RT-PCR) PMID:22540148
- Ankrd22 (ankyrin repeat domain 22): (TS23, RNA in situ)
- Apcdd1 (adenomatosis polyposis coli down-regulated 1): (TS21, RNA in situ)
- Ar (androgen receptor): (TS23, RT-PCR) PMID:16945680; (TS21, immunohistochemistry) PMID:16945680; 5 more
- Atf3 (activating transcription factor 3): (TS26, RT-PCR) PMID:16569931; (TS24, RT-PCR) PMID:16569931; 1 more
- Atp1b1 (ATPase, Na+/K+ transporting, beta 1 polypeptide): (TS23, RNA in situ)
- Atrx (ATRX, chromatin remodeler): (TS22, RNA in situ) PMID:21672208; (TS21, RNA in situ) PMID:21672208
- Bambi (BMP and activin membrane-bound inhibitor): (TS23, RNA in situ) PMID:21267068
- Bmp4 (bone morphogenetic protein 4): (TS20, RT-PCR) PMID:40072077; (TS21, RT-PCR) PMID:40072077
- Bmp7 (bone morphogenetic protein 7): (TS25, knock-in reporter) PMID:19159697; (TS22, RNA in situ) PMID:12783783; 1 more
- Bmpr1a (bone morphogenetic protein receptor, type 1A): (TS21, RNA in situ) PMID:12783783
- Bmpr1b (bone morphogenetic protein receptor, type 1B): (TS21, RNA in situ) PMID:12783783
- Bmpr2 (bone morphogenetic protein receptor type 2): (TS21, RNA in situ) PMID:12783783
- C130075A20Rik: (TS21, RNA in situ)
- Cdh17 (cadherin 17): (TS23, RNA in situ)
- Cebpa (CCAAT/enhancer binding protein alpha): (TS23, RNA in situ)
- Col13a1 (collagen, type XIII, alpha 1): (TS23, RNA in situ) PMID:21267068
- Col17a1 (collagen, type XVII, alpha 1): (TS21, RNA in situ)
- Col18a1 (collagen, type XVIII, alpha 1): (TS23, RNA in situ) PMID:21267068
- Col19a1 (collagen, type XIX, alpha 1): (TS21, RNA in situ)
- Col8a1 (collagen, type VIII, alpha 1): (TS23, RNA in situ) PMID:21267068
- Cpm (carboxypeptidase M): (TS21, RNA in situ)
- Crip2 (cysteine rich protein 2): (TS23, RNA in situ)
- Crmp1 (collapsin response mediator protein 1): (TS23, RNA in situ) PMID:21267068
- Crym (crystallin, mu): (TS23, RNA in situ) PMID:21267068
- Ctnnb1 (catenin beta 1): (TS20, RT-PCR) PMID:40072077; (TS21, RT-PCR) PMID:40072077
- Cxcl14 (C-X-C motif chemokine ligand 14): (TS21, RNA in situ)
- Cyp1b1 (cytochrome P450, family 1, subfamily b, polypeptide 1): (TS23, RNA in situ) PMID:18452486; (TS23, RT-PCR) PMID:18452486
- D930002L09Rik (RIKEN cDNA D930002L09 gene): (TS21, RNA in situ)
- Ddit4l (DNA-damage-inducible transcript 4-like): (TS23, RNA in situ) PMID:21267068
- Dgkk (diacylglycerol kinase kappa): (TS24, RT-PCR) PMID:26162297; (TS24, immunohistochemistry) PMID:26162297; 1 more
- Dkk1 (dickkopf WNT signaling pathway inhibitor 1): (TS21, RNA in situ)
- Dlx1 (distal-less homeobox 1): (TS21, RNA in situ)
- Dlx5 (distal-less homeobox 5): (TS21, RNA in situ)
- Dlx6os1 (distal-less homeobox 6, opposite strand 1): (TS21, RNA in situ)
- Dlx6os3 (distal-less homeobox 6, opposite strand 3): (TS21, RNA in situ)
- Dnajc6 (DnaJ heat shock protein family (Hsp40) member C6): (TS23, RNA in situ) PMID:21267068
- Dsc3 (desmocollin 3): (TS21, RNA in situ)
- Dsg2 (desmoglein 2): (TS23, RNA in situ)
- Dync1i1 (dynein cytoplasmic 1 intermediate chain 1): (TS21, RNA in situ)
- Efna1 (ephrin A1): (TS21, RNA in situ)
- Efnb2 (ephrin B2): (TS20, RT-PCR) PMID:41398470; (TS21, RT-PCR) PMID:41398470; 5 more
- Elf3 (E74-like factor 3): (TS23, RNA in situ)
- Emb (embigin): (TS23, RNA in situ) PMID:21267068
- Erbb3 (erb-b2 receptor tyrosine kinase 3): (TS21, immunohistochemistry) PMID:10545246; (TS22, immunohistochemistry) PMID:10545246
- Esr1 (estrogen receptor 1 (alpha)): (TS23, immunohistochemistry) PMID:26598695
- Esr2 (estrogen receptor 2 (beta)): (TS24, RNA in situ) PMID:10330493
- Esrrg (estrogen-related receptor gamma): (TS23, RNA in situ)
- Fgf10 (fibroblast growth factor 10): (TS20, RT-PCR) PMID:40072077; (TS21, RT-PCR) PMID:40072077
- Fgf8 (fibroblast growth factor 8): (TS20, RT-PCR) PMID:40072077; (TS21, RT-PCR) PMID:40072077
- Fgfr2 (fibroblast growth factor receptor 2): (TS21, RT-PCR) PMID:40072077; (TS20, RT-PCR) PMID:40072077
- Fkbp5 (FK506 binding protein 5): (TS24, RT-PCR) PMID:34074765; (TS23, RT-PCR) PMID:18452486; 1 more
- Foxa1 (forkhead box A1): (TS24, immunohistochemistry) PMID:34074765
- Frzb (frizzled-related protein): (TS21, RNA in situ)
- Fut4 (fucosyltransferase 4): (TS21, immunohistochemistry) PMID:6113181
- Fxyd3 (FXYD domain-containing ion transport regulator 3): (TS23, RNA in situ) PMID:21267068
- Gas2 (growth arrest specific 2): (TS23, RNA in situ) PMID:21267068
- Gata2 (GATA binding protein 2): (TS23, RNA in situ)
- Gata3 (GATA binding protein 3): (TS23, RNA in situ)
- Gja1 (gap junction protein, alpha 1): (TS21, RNA in situ)
- Gjb2 (gap junction protein, beta 2): (TS21, RNA in situ)
- Grid2 (glutamate receptor, ionotropic, delta 2): (TS21, RNA in situ)
- Gucy1a1 (guanylate cyclase 1, soluble, alpha 1): (TS21, RNA in situ)
- Hoxa13 (homeobox A13): (TS20, RT-PCR) PMID:40072077; (TS21, RT-PCR) PMID:40072077; 1 more
- Hoxb13 (homeobox B13): (TS23, RNA in situ)
- Hoxd13 (homeobox D13): (TS21, RT-PCR) PMID:40072077; (TS23, RNA in situ) PMID:7490883; 1 more
- Hs3st3b1 (heparan sulfate (glucosamine) 3-O-sulfotransferase 3B1): (TS21, RNA in situ)
- Igfbp2 (insulin-like growth factor binding protein 2): (TS21, RNA in situ)
- Irs4 (insulin receptor substrate 4): (TS21, RNA in situ)
- Isl1 (ISL1 transcription factor, LIM/homeodomain): (TS23, RNA in situ)
- Kcnab1 (potassium voltage-gated channel, shaker-related subfamily, beta member 1): (TS21, RNA in situ)
- Kctd13 (potassium channel tetramerisation domain containing 13): (TS26, immunohistochemistry) PMID:36196997
- Krt15 (keratin 15): (TS21, RNA in situ)
- Krt5 (keratin 5): (TS21, RNA in situ)
- Krt6a (keratin 6A): (TS21, RNA in situ)
- Lcor (ligand dependent nuclear receptor corepressor): (TS23, RNA in situ)
- Leat1 (lncRNA Efnb2 associated transcript 1): (TS21, RT-PCR) PMID:41398470; (TS21, RNA in situ) PMID:41398470; 6 more
- Lef1 (lymphoid enhancer binding factor 1): (TS21, RNA in situ)
- Lhfpl3 (lipoma HMGIC fusion partner-like 3): (TS21, RNA in situ)
- Lhx4 (LIM homeobox protein 4): (TS23, RNA in situ)
- Lin28a (lin-28 homolog A): (TS20, RT-PCR) PMID:22540148
- Lmo4 (LIM domain only 4): (TS23, RNA in situ)
- Mafb (MAF bZIP transcription factor B): (TS24, RT-PCR) PMID:34074765; (TS23, RT-PCR) PMID:18452486; 6 more
- Meis1 (Meis homeobox 1): (TS23, RNA in situ)
- Mrps17 (mitochondrial ribosomal protein S17): (TS23, RNA in situ)
- Msx1 (msh homeobox 1): (TS21, RNA in situ)
- Msx2 (msh homeobox 2): (TS21, RNA in situ) PMID:38300866; (TS21, RNA in situ)
- Muc15 (mucin 15): (TS23, RNA in situ)
- Mup11 (major urinary protein 11): (TS21, RNA in situ)
- Mybpc1 (myosin binding protein C, slow-type): (TS21, RNA in situ)
- Myl9 (myosin, light polypeptide 9, regulatory): (TS23, RNA in situ)
- Ndrg2 (N-myc downstream regulated gene 2): (TS23, RNA in situ)
- Nfib (nuclear factor I/B): (TS23, RNA in situ)
- Nr3c1 (nuclear receptor subfamily 3, group C, member 1): (TS23, RNA in situ)
- Pax9 (paired box 9): (TS23, RNA in situ)
- Peg3 (paternally expressed 3): (TS23, RNA in situ)
- Pgr (progesterone receptor): (TS26, RT-PCR) PMID:17574608; (TS24, RT-PCR) PMID:17574608; 2 more
- Pitx1 (paired-like homeodomain transcription factor 1): (TS23, RNA in situ) PMID:9226452
- Pitx2 (paired-like homeodomain transcription factor 2): (TS23, RNA in situ)
- Plekhh1 (pleckstrin homology, MyTH4 and FERM domain containing H1): (TS23, RNA in situ)
- Prdm1 (PR domain containing 1, with ZNF domain): (TS21, RNA in situ)
- Ptgfr (prostaglandin F receptor): (TS21, RNA in situ)
- Rarb (retinoic acid receptor, beta): (TS22, RNA in situ) PMID:1966045
- Rarg (retinoic acid receptor, gamma): (TS22, RNA in situ) PMID:1966045
- Rbp1 (retinol binding protein 1, cellular): (TS22, RNA in situ) PMID:1966045
- Rdh10 (retinol dehydrogenase 10 (all-trans)): (TS23, RNA in situ) PMID:21267068
- Rtn2 (reticulon 2 (Z-band associated protein)): (TS23, RNA in situ)
- Rtn4 (reticulon 4): (TS23, RNA in situ)
- Satb1 (special AT-rich sequence binding protein 1): (TS23, RNA in situ)
- Serpinb3b (serine (or cysteine) peptidase inhibitor, clade B (ovalbumin), member 3B): (TS21, RNA in situ)
- Shh (sonic hedgehog signaling molecule): (TS20, RT-PCR) PMID:40072077; (TS21, RT-PCR) PMID:40072077
- Shox2 (SHOX homeobox 2): (TS21, RNA in situ)
- Six6 (sine oculis-related homeobox 6): (TS23, RNA in situ)
- Slc14a1 (solute carrier family 14 (urea transporter), member 1): (TS23, RNA in situ)
- Slit2 (slit guidance ligand 2): (TS22, RNA in situ) PMID:10349621
- Smoc2 (SPARC related modular calcium binding 2): (TS21, RNA in situ)
- Sostdc1 (sclerostin domain containing 1): (TS21, RNA in situ)
- Sp1 (trans-acting transcription factor 1): (TS24, immunohistochemistry) PMID:34074765; (TS24, RT-PCR) PMID:34074765; 1 more
- Stc1 (stanniocalcin 1): (TS23, RNA in situ) PMID:21267068
- Stk10 (serine/threonine kinase 10): (TS21, RNA in situ) PMID:8956278
- Syt13 (synaptotagmin XIII): (TS21, RNA in situ); (TS23, RNA in situ) PMID:21267068
- Tbx2 (T-box 2): (TS21, RNA in situ) PMID:22223620
- Tbx3 (T-box 3): (TS26, RNA in situ) PMID:22223620; (TS21, RNA in situ) PMID:22223620
- Tbx4 (T-box 4): (TS21, RNA in situ) PMID:22223620; (TS23, RNA in situ)
- Tbx5 (T-box 5): (TS21, RNA in situ) PMID:22223620; (TS26, RNA in situ) PMID:22223620
- Tcf7 (transcription factor 7, T cell specific): (TS23, RNA in situ)
- Tfap2b (transcription factor AP-2 beta): (TS21, RNA in situ)
- Tfap2c (transcription factor AP-2, gamma): (TS21, RNA in situ)
- Tle4 (transducin-like enhancer of split 4): (TS21, RNA in situ)
- Trpm1 (transient receptor potential cation channel, subfamily M, member 1): (TS21, RNA in situ)
- Tspan12 (tetraspanin 12): (TS23, RNA in situ)
- Upk3a (uroplakin 3A): (TS23, RNA in situ)
- Upk3bl (uroplakin 3B-like): (TS23, RNA in situ)
- Usf1 (upstream transcription factor 1): (TS23, RNA in situ)
- Vill (villin-like): (TS23, RNA in situ) PMID:21267068
- Wif1 (Wnt inhibitory factor 1): (TS21, RNA in situ)
- Wnt5a (WNT family member 5A): (TS21, RNA in situ)
- Wnt7a (WNT family member 7A): (TS21, RNA in situ)
- Zfhx4 (zinc finger homeodomain 4): (TS23, RNA in situ)
- Zfp263 (zinc finger protein 263): (TS24, RT-PCR) PMID:34074765
- Zic3 (zinc finger protein of the cerebellum 3): (TS20, RNA in situ) PMID:26294094; (TS22, RNA in situ) PMID:26294094; 1 more

Further genes annotated to more specific terms (168):
Cpd, C1qa, Dach1, Cdh2, Atp6v0a4, Adarb2, Tcf7l1, Notum, Plpp3, Ctnna1, Cldn6, Cyp3a41a, Krt7, Pdgfc, Tbx18, Zfhx3, Jup, Scrn1, Spats2l, Zfp462, Cachd1, Ptges, Serpine2, Foxd2, Lnpk,
Gria2, Epha5, Krt10, Rprm, Pdgfrl, Ptgfrn, Ext1, Hoxa11os, Cxcl12, Slc5a11, Orc5, Acp3, Inhba, Ptn, Mad2l2, Crygc, Krt8, Twist2, Itga6, Parp8, Il17re, Mal2, 6720475J19Rik, Sall1, Entpd3,
Chst15, Rap1gds1, Wnt9b, Sorcs1, Lin7a, Bltp2, Tnc, Osr1, Npnt, Fkbp4, Unc5b, Six2, Daam2, Ripk4, Pof1b, Pou3f3, Ppme1, Slc26a7, Tshz1, Zfp536, Sox7, Arl8b, Rmdn2, Rai14, Snrpn,
Macc1, Dbndd2, Nbl1, Mllt3, Stxbp6, Anxa8, Abhd2, Washc5, Phf6, Kif2c, Fbxw2, Rtn1, Cma1, Sepsecs, Sox2, Lysmd2, Tox, Tox3, Runx3, Crlf1, Tspan11, Apln, Apod, Tpsb2, Ggt7,
Mdk, Bub1, Prr5l, Prrx2, Bnipl, Zim1, Robo1, Sqstm1, Lsp1, Prrx1, Smc2, Cmklr2, Cttnbp2, Hoxa11, Ctnna2, Ctnna3, Aldh1a1, Bmerb1, Enpp2, Alx4, Klf4, Ezr, Dmd, Zfp663, Clca1,
Mki67, Trmt1l, Dner, Six1, Rspo3, Mpeg1, Cldn7, Krt19, Fhl1, Cldn3, Col23a1, Tbc1d8, Epha7, S100a6, Atp6v1f, Foxq1, Cyp3a11, Foxf2, Gpc4, Cdh1, Inpp4b, Nrn1, Zcchc18, Tcp11l2, Wnt4,
Ptch1, Gstt3, Snurf, Sox9, Lypd3, Kif26b, Gfra2, Aldoa, Tcf7l2, Foxa2, Ano9, Sall3, Prickle1, Crabp2, Psmd12, Krt14, Ptgis, Zeb2
